# Isolated congenital adermatoglyphia ORPHA:289465

Organism: Homo sapiens
Source: Enrichr library Orphanet Augmented 2021
Set type: genes associated with a disease
Resource: http://www.orphadata.org/

Genes (101):
MAP3K7, TRUB1, SMARCAD1, IARS1, ICE1, PHF6, ASCC3, ZNF280C, FANCM, ZNF146, CAND1, MIB1, ZFR, BCLAF1, UTP20, LARS1, XPO1, NUP54, TCERG1, CFAP97, QSER1, TOPBP1, MSH2, TCF12, ABCE1,
TNPO1, ETAA1, MTREX, GTF3C3, POLA1, U2SURP, HEATR1, CEBPZ, LARP4, SKIC3, PARG, GUF1, CPSF6, ZMYM4, TPR, NAA15, WRN, SMC2, NUP133, SMARCA5, RIF1, CAPRIN1, HNRNPR, DHX9, PRPF40A,
WDR75, G3BP1, LRRC40, IREB2, OTUD6B, SDAD1, G3BP2, EXOC5, ZNF770, XRCC5, DNM1L, INTS2, UBA6, SACS, TOP2B, DCAF17, TAF2, ANKRD17, MIER3, OPA1, PANK3, DHX15, SLC39A10, N4BP2, ZNF644,
IPO5, LRPPRC, NOC3L, RBM12B, PDS5A, ZZZ3, NUDT21, EPRS1, NCBP1, SMC3, WDHD1, XPO4, CKAP5, POLR2B, USP45, RBM12, ZNF678, NUP205, AQR, IPO7, HAUS6, WDR36, SUPT16H, RANBP2, OBI1,
MATR3
